# DD6

Organism: Caenorhabditis elegans
Source: Alliance of Genome Resources curated wild-type expression

Ventral cord motor neurons, reciprocal inhibitors, chnage synaptic pattern during postembryonic development

Genes expressed here (42):
- ced-10 (Ras-related protein ced-10): (Nematoda Life Stage, in situ reporter) PMID:11714673
- ceh-100 (Homeobox domain-containing protein): (L4 larva Ce, expression assay) PMID:32814896
- ceh-18 (Homeobox protein ceh-18;POU domain protein): (L4 larva Ce, in situ reporter) PMID:32814896
- ceh-20 (Homeobox protein ceh-20): (L4 larva Ce, expression assay) PMID:32814896
- ceh-21 (Homeobox protein ceh-21): (L4 larva Ce, in situ reporter) PMID:32814896
- ceh-30 (Homeobox protein ceh-30): (L4 larva Ce, in situ reporter) PMID:32814896
- ceh-38 (Homeobox protein ceh-38;One cut domain family member): (L4 larva Ce, in situ reporter) PMID:32814896
- ceh-39 (Homeobox protein ceh-39): (L4 larva Ce, in situ reporter) PMID:32814896
- ceh-41 (Homeobox domain-containing protein): (L4 larva Ce, in situ reporter) PMID:32814896
- ceh-44 (Homeobox protein cut-like ceh-44): (L4 larva Ce, expression assay) PMID:32814896
- ceh-48 (One cut domain family member): (L4 larva Ce, in situ reporter) PMID:32814896
- ceh-58 (Homeobox domain-containing protein): (L4 larva Ce, expression assay) PMID:32814896
- ceh-74 (Homeobox domain-containing protein): (L4 larva Ce, in situ reporter) PMID:32814896
- ceh-82 (Homeobox domain-containing protein): (L4 larva Ce, in situ reporter) PMID:32814896
- ceh-88 (Homeobox domain-containing protein): (L4 larva Ce, in situ reporter) PMID:32814896
- ceh-89 (Homeodomain-only protein): (L4 larva Ce, expression assay) PMID:32814896
- cnd-1 (Neurogenic differentiation factor 1): (Nematoda Life Stage, in situ reporter) PMID:32601060
- coq-8 (Atypical kinase coq-8, mitochondrial): (Nematoda Life Stage, in situ reporter) PMID:16412698
- dkf-1 (Serine/threonine-protein kinase dkf-1): (Nematoda Life Stage, in situ reporter) PMID:16613841
- dop-3 (Dopamine receptor 3): (Nematoda Life Stage, in situ reporter) PMID:33378642
- dve-1 (Homeobox protein dve-1): (L4 larva Ce, in situ reporter) PMID:32814896
- efn-2 (Ephrin RBD domain-containing protein): (Nematoda Life Stage, in situ reporter) PMID:23979582
- egl-5 (Homeobox protein egl-5): (Nematoda Life Stage, in situ reporter) PMID:35226663; (L4 larva Ce, in situ reporter) PMID:32814896
- flp-13 (SPSAVPLIRF-amide): (Nematoda Life Stage, in situ reporter) PMID:33378642
- flp-3 (TPLGTMRF-amide): (dauer larva Ce, in situ reporter) PMID:33378642
- ina-1 (Integrin alpha ina-1): (L4 larva Ce, in situ reporter) PMID:31461926; (L1 larva Ce, in situ reporter) PMID:31461926
- irx-1 (Putative iroquois-class homeodomain protein irx-1): (L4 larva Ce, in situ reporter) PMID:32814896
- kin-20 (Casein kinase I isoform delta): (L3 larva Ce, in situ reporter) PMID:31910362; (L1 larva Ce, in situ reporter) PMID:31910362; 1 more
- lev-8 (AcetylCholine Receptor): (Nematoda Life Stage, in situ reporter) PMID:15773900
- lin-39 (Homeobox protein lin-39): (Nematoda Life Stage, in situ reporter) PMID:35226663; (L4 larva Ce, in situ reporter) PMID:32814896
- lin-41 (Protein lin-41): (Nematoda Life Stage, expression assay) PMID:35622497
- mab-5 (Homeobox protein mab-5): (L4 larva Ce, in situ reporter) PMID:32814896; (Nematoda Life Stage, in situ reporter) PMID:35226663
- nmgp-1 (Neuronal Membrane GlycoProtein): (adult hermaphrodite Ce, in situ reporter) PMID:34816431
- npr-1 (Neuropeptide receptor npr-1): (Nematoda Life Stage, in situ reporter) PMID:11896167
- nsy-7 (Transcription factor nsy-7): (L4 larva Ce, in situ reporter) PMID:32814896
- sng-1 (Synaptogyrin homolog 1): (Nematoda Life Stage, in situ reporter) PMID:21689733
- unc-25 (Glutamate decarboxylase;Glutamate decarboxylase 1): (Nematoda Life Stage, in situ reporter) PMID:10414952; (Nematoda Life Stage, in situ reporter) PMID:33378642; 3 more
- unc-30 (Homeobox domain-containing protein;Homeobox protein unc-30): (L4 larva Ce, in situ reporter) PMID:32814896
- unc-46 (Lysosome-associated membrane glycoprotein 5): (Nematoda Life Stage, in situ reporter) PMID:27740909; (Nematoda Life Stage, in situ reporter) PMID:33378642
- unc-47 (Vesicular GABA transporter): (Nematoda Life Stage, in situ reporter) PMID:10414952; (Nematoda Life Stage, in situ reporter) PMID:9349821; 1 more
- unc-62 (Homeobox protein unc-62): (L4 larva Ce, in situ reporter) PMID:32814896
- zag-1 (Zinc finger E-box-binding homeobox protein zag-1): (L4 larva Ce, in situ reporter) PMID:32814896

Identifier: WBbt:0004824
Parent terms: is a DD neuron; is a preanal ganglion neuron
